Organism: Xenopus laevis
Source: Alliance of Genome Resources disease annotations
Evidence codes: IEA electronic annotation

Associated genes (4):
- il6.L (interleukin 6 L homeolog): marker via orthology, IEA based on IL6 (Hsa)
- il6.S (interleukin 6 S homeolog): marker via orthology, IEA based on IL6 (Hsa)
- notch1.L (notch 1 receptor L homeolog): implicated via orthology, IEA based on NOTCH1 (Hsa)
- notch1.S (notch 1 receptor S homeolog): implicated via orthology, IEA based on NOTCH1 (Hsa)

Disease: aortic valve disease 1
A bicuspid aortic valve disease that has material basis in heterozygous mutation in the NOTCH1 gene on chromosome 9q34.
Identifier: DOID:0080333
Synonyms: AOVD1
Parent terms: is a autosomal dominant disease; is a bicuspid aortic valve disease; is a congenital heart disease; is a Calcification of Aortic Valve
